NONMMUG029073
Mus musculus, miEAA, NPInter mature

microRNAs (5):
- mmu-miR-129-2-3p
- mmu-miR-1224-5p
- mmu-miR-7003-5p
- mmu-miR-18a-5p
- mmu-miR-18b-5p
